Organism: Homo sapiens
Source: Harmonizome dataset GO Biological Process Annotations 2023
Set type: biological process
Association: gene-biological process associations from curated gene annotations
Measurement: association by literature curation

Genes (7):
- CDK1 (cyclin dependent kinase 1)
- NF1 (neurofibromin 1)
- SOX1 (SRY-box transcription factor 1)
- TNFRSF21 (TNF receptor superfamily member 21)
- EPHA4 (EPH receptor A4)
- SLC45A3 (solute carrier family 45 member 3)
- OPALIN (oligodendrocytic myelin paranodal and inner loop protein)

Set: regulation of glial cell differentiation
Any process that modulates the frequency, rate or extent of glia cell differentiation. (Gene Ontology, GO_0045685)
Link: http://amigo.geneontology.org/amigo/term/GO_0045685
